periapical periodontitis
Homo sapiens, Harmonizome dataset DISEASES Text-mining Gene-Disease Association Evidence Scores

Set type: disease
Association: gene-disease associations from automated text-mining of biomedical literature
Measurement: association by text-mining

Genes (95):
TNFSF11, TNFRSF11B, CCN1, SERPINA5, SLC52A3, ARPP21, IL1B, MMP8, MMP9, TNF, IL1A, DEFB104B, PRSS50, CNOT1, VPS11, IL17F, CXCL8, PYM1, MMP2, TLR2, AMBN, CCL23, OSM, DPP7, MMP13,
CXCR3, CXCL10, MUL1, CDH5, CCR3, PIMREG, CCR1, CTSG, CCL2, MAP9, IL12B, TLR4, CD68, EDA, CXCL12, MIXL1, IRAK1, CCL7, SOCS2, CDIPT, CIITA, IL17A, AMELY, HSPB7, CCR2,
SP7, AGER, HSF4, AMELX, ACP3, IBSP, IL4, HDC, SLPI, TIMP2, EPHA4, LAX1, NFATC1, SOCS3, MDK, CD38, CXCR1, HP, CSF2, FCGR2A, HPR, IL6, CTRL, MGP, NRG1,
MMP7, CCL11, KRT14, DLL1, AAAS, ELANE, VIP, TIMP1, C3, LOX, PRF1, B3GAT1, NOTCH1, CD69, ACTB, PGF, ACTG1, CP, FGF2, MMP1
